Relations of Homo sapiens EGLN2 in curated interaction databases, through Pathway Commons

EGLN2 interacts with A2M (BioGRID) [PMID 21163940]; AJUBA (BioGRID) [PMID 22286099]; ATF4 (BioGRID) [PMID 21951999]; BRD4 (BioGRID) [PMID 31239290]; C1QTNF2 (BioGRID) [PMID 33961781]; CDK2 (BioGRID) [PMID 26644182]; CDK4 (BioGRID) [PMID 26644182]; CDK6 (BioGRID) [PMID 26644182]; CEP192 (BioGRID) [PMID 23932902, 26644182]; CUL3 (BioGRID) [PMID 28089830]; DYRK1A (BioGRID) [PMID 26735018]; DYRK1B (BioGRID) [PMID 26735018]; EGLN3 (BioGRID) [PMID 16958618]; EPAS1 (IntAct/BioGRID/HPRD) [PMID 15474027, 17353276, 23275444]; ETS2 (IntAct) [PMID 35914814]; FBXW7 (BioGRID) [PMID 28036276]; HIF1A (IntAct/BioGRID/HPRD) [PMID 11292861, 15474027, 16155211, 16511565, 17353276, 17986458 and 2 more]; HIF3A (HPRD) [PMID 15474027]; HNF4A (BIND) [PMID 14988562]; HNRNPH1 (BioGRID) [PMID 26760575]; LIMD1 (BioGRID) [PMID 22286099]; LPP (BioGRID) [PMID 22286099]; MAGEA11 (BioGRID) [PMID 19147576]; MFHAS1 (IntAct/BioGRID) [PMID 29513927]; MOB4 (IntAct) [PMID 16169070].
EGLN2 interacts with MTA1 (HPRD) [PMID 16511565]; PCNA (IntAct) [PMID 26030842]; POLR2A (BioGRID) [PMID 18285459]; PRKCA (BioGRID) [PMID 18710826]; PRPF19 (BioGRID) [PMID 20599946]; RIGI (BioGRID) [PMID 32513696]; RUNX3 (BioGRID) [PMID 23542169]; SIAH2 (BioGRID) [PMID 15210114, 16958618]; SLC25A13 (HPRD) [PMID 16169070]; SPOP (BioGRID) [PMID 28089830]; SPRY2 (BioGRID) [PMID 22006925]; SRPK2 (IntAct/BioGRID) [PMID 23602568]; TENT5A (IntAct/BioGRID/HPRD) [PMID 15231748]; TRIM25 (BioGRID) [PMID 29117863]; TRIP6 (BioGRID) [PMID 22286099]; VHL (IntAct) [PMID 17986458]; WTIP (BioGRID) [PMID 22286099].
EGLN2 is in a complex with NFE2L1 (CORUM) [PMID 26492917]; PPARGC1A (CORUM) [PMID 26492917].